Term: nose
Species: Homo sapiens
Database: TISSUES (Jensen lab), knowledge channel; confidence from 1 to 5
Description: 1a: The part of the face that bears the nostrils and covers the anterior part of the nasal cavity; broadly: this part together with the nasal cavity. 1b: The anterior part of the head at the top or end of the muzzle: snout, proboscis. 2: The vertebrate olfactory organ.
Identifier: BTO:0000840
Parent terms: is a sense organ; part of head
Child terms with annotated genes: nasal mucosa (8)
Aspect: BrendaTissueOBO

Genes annotated directly: confidence 4, UniProtKB-RC (8):
- UGT2A1 (UDP glucuronosyltransferase family 2 member A1 complex locus)
- DNAH9 (dynein axonemal heavy chain 9)
- SCNN1A (sodium channel epithelial 1 subunit alpha)
- DNAH11 (dynein axonemal heavy chain 11)
- S100A12 (S100 calcium binding protein A12)
- BPIFB1 (BPI fold containing family B member 1)
- SCNN1D (sodium channel epithelial 1 subunit delta)
- LCN1 (lipocalin 1)
